# GO0004679 amp activated protein kinase activity

Organism: Homo sapiens
Source: miEAA, miRWalk GO mature

microRNAs (24):
- hsa-let-7b-5p
- hsa-miR-128-3p
- hsa-miR-30e-5p
- hsa-miR-125b-5p
- hsa-miR-877-3p
- hsa-miR-122-5p
- hsa-miR-1-3p
- hsa-miR-148b-3p
- hsa-miR-29c-3p
- hsa-miR-29b-3p
- hsa-miR-30a-5p
- hsa-miR-186-5p
- hsa-miR-103a-3p
- hsa-miR-130b-3p
- hsa-miR-98-5p
- hsa-miR-652-3p
- hsa-miR-21-5p
- hsa-miR-16-5p
- hsa-miR-124-3p
- hsa-miR-615-3p
- hsa-miR-182-5p
- hsa-miR-30c-5p
- hsa-miR-19b-3p
- hsa-miR-192-5p
